Transcription factor: SKIL (SKI like proto-oncogene)
Species: Homo sapiens
Database: ChEA3 tissue library, hematopoietic
Content: genes co-expressed with the factor in samples of this tissue

Co-expressed genes (300):
ELOBP1, LCE2A, ZNF772, RP11-80H5.5, CRIP1P4, RGPD5, PPP1CB, BFSP1, MIDEAS, PIGR, NFIB, PTBP2, CH17-472G23.1, IAH1, C1orf56, TOR1AIP2, KIAA0232, ETV3, PPP3CA, ID2, MCTP1, CD109, KBTBD2, RGS22, NPEPPS,
ERN2, PEAR1, CFI, PRELP, AC068538.2, RGPD6, FNIP1, ARPC2, PPP1R3B, CDON, PZP, JAK3, FSHR, S100A16, TSC22D2, DOCK5, MLLT3, LONRF2, RP4-560B9.4, EEF1A1P8, RP11-156J23.1, CARMIL1, MOGAT3, RPL12P48, SYP,
Z97634.3, EIF1P6, LDLRAD1, RPL7P32, CFTR, RP11-58E21.1, WTAP, GOLIM4, SLC28A2, ANKRD28, TMEM191C, SLC30A2, S1PR1, CENPCP1, TCF23, RHOF, TIPARP, PTK2, CCDC38, MIER1, CDS2, PDE4D, UAP1, PMF1, NOS2P3,
FER1L4, YWHAQP5, PZP2P, BMP7, RGS17, ARIH1, SAMD5, MYH7B, VMP1, LRRC74B, NUPR2, OR9Q1, ZNF160, HIF1A, FAM186A, RP11-617J18.1, BEST4, C4BPA, ZNF577, LRRC75A, PRKN, NDE1P2, CTB-50L17.14, RP11-798K23.3, EPHA1,
VENTXP4, RP11-234A1.1, AL078584.1, RPL21P122, IL6ST, TMEM196, YWHAZ, FTLP6, ADAMTS7P4, RB1CC1, EEF1A1P9, EEF1A1P4, EML1, UBA6, EEF1A1P6, AQP5, B3GALT5, HERC2P10, RERG, DNAJC22, RP1-278E11.3, ENAM, LLNLF-187D8.1, EEF1A1P19, SLC2A3,
CMB9-22P13.1, HERC2P8, CHRD, MACROD2, HERC2P5, TINAGL1, HLA-DRB5, ARHGEF4, NANOGNB, IRF2BPL, TRIM68, KIAA1614, GAN, SELENOM, FUT2, RP11-229P13.2, HAMP, MLXIPL, IFITM3, EPPK1, GRK7, NOL4L, IGSF1, SLU7, NPFFR1,
DNAJC18, PAQR7, SRGAP2, P2RX5-TAX1BP3, SUSD6, QRICH1, WI2-1896O14.1, LLPH, C18orf63, EEF1A1P11, POPDC1, LEP, PAPLN, HLA-DRA, ARID2, ZNF843, RO60, EEF1A1P7, NPHP1, AC129778.2, DDIT3, RP11-15G8.1, NANOGP1, HNRNPH1, ANXA13,
SLC25A42, RPL7P6, MKRN9P, HS3ST3A1, PCDHA5, TAS2R20, RPL15P3, MS4A10, EEF1A1P13, CTRC, TNNI3K, HIF3A, NOG, TRPV3, EIF2S3, SLCO1B3, TAPBP, EEF1A1P22, KLF10, RP11-757G14.3, GTF2IRD1, RAB33B, SEC22B, CEACAM5, BZW1,
ABCB1, PCK1, METTL25, RP11-23E10.4, GLB1L3, CTC-543D15.1, SCIN, ADAM28, MYO15A, CSMD3, WDR17, CA5A, A1BG, SYNPO2L, CATSPERB, RPL23, NOTO, PRR27, APOC1P1, THUMPD1, FGD5, RP11-1E1.2, TRMT10B, AS3MT, PSMB4,
SCARF1, FFAR2, SLC29A4, FYTTD1, FTLP10, PAFAH1B2, LRRC74BNL, FAM169BP, TACC2, GTF2IRD2, COQ10B, PRXL2C, RP13-198D9.4, FOXP2, DRAXIN, CA6, MAS1, SULT2A1, KLRG1, CHRAC1, SSTR2, GALNT16, TIPE1, CCDC68, ODAD1,
NANOG, TMPRSS11B, DUSP12, SH2D3A, PLXNA3, ANKRD40, HMGB1P39, ZNF382, CYP17A1, PPP2R5C, MDM4, RP11-597G23.1, LASP1NB, RP11-484L7.1, TEKTIP1, RPL7P9, OTUD6A, GLRX3P2, ADRB3, SULT1C4, UBE2E3, ACBD7, ATG10, FAM3A, SLC6A4,
SPAG1, IYD, SLC2A14, SPDYA, FNDC9, WDR93, PGBD5, AC005795.1, MKRN3, RP11-382D8.5, AMD1P4, TAS2R4, RC3H1, RP1-296G17.3, NPTXR, SLC51A, ZDHHC8BP, GTF2H5, CCDC27, OLFM3, RAB36, SGMS2, RBFOX3, RAB21, GSG1
